negative regulation of biomineral tissue development
Canis lupus familiaris, Gene Ontology annotations

Any process that stops, prevents, or reduces the frequency, rate or extent of biomineral tissue development, the formation of hard tissues that consist mainly of inorganic compounds.

Identifier: GO:0070168
Parent terms: is a negative regulation of developmental process; is a regulation of biomineral tissue development
Regulates: negatively regulates biomineral tissue development
Child terms with annotated genes: negative regulation of bone mineralization (10); negative regulation of tooth mineralization (2)
Aspect: biological process
Evidence codes: IEA electronic annotation; ISS sequence or structural similarity

Genes annotated directly (1):
- SOX9 (SRY-box transcription factor 9): involved in, ISS

Genes annotated directly: involved in, IEA (5):
- CDON (cell adhesion associated, oncogene regulated)
- GAS6 (growth arrest specific 6)
- HEY2 (hes related family bHLH transcription factor with YRPW motif 2)
- NOTCH1 (notch receptor 1)
- TGFB1 (transforming growth factor beta 1)

Further genes annotated to more specific terms (11):
AHSG, ASPN, BCOR, CCR1, ECM1, FGF23, GREM1, PTK2B, RFLNA, RFLNB, SRGN
